Compounds and their targets, Probes & Drugs
Organism: Homo sapiens
Each line gives the genes, then the name.

AVPR2 (inverse agonist; biochemical pActivity 8.85) -> satavaptan
AXIN2 (binding agent; biochemical pActivity 5.17) -> CW85319
AXL (biochemical pActivity 4.16) -> Pyrrothiogatain
AXL (biochemical pActivity 4.79; cellular pActivity 4.79) -> PD171957
AXL (biochemical pActivity 4.79; cellular pActivity 4.79) -> PD172700
AXL (biochemical pActivity 5.04; cellular pActivity 5.04) -> PD172837
AXL (biochemical pActivity 5.07; cellular pActivity 5.07) -> PD171959
AXL (biochemical pActivity 5.14; cellular pActivity 5.14) -> PD172831
AXL (biochemical pActivity 5.42; cellular pActivity 5.42) -> PD172841
AXL (biochemical pActivity 5.44; cellular pActivity 5.44) -> PD171961
AXL (biochemical pActivity 5.61; cellular pActivity 5.61) -> PD172838
AXL (biochemical pActivity 5.62; cellular pActivity 5.62) -> PD172842
AXL (biochemical pActivity 5.68; cellular pActivity 5.68) -> PD171962
AXL (biochemical pActivity 5.7); JAK2 (biochemical pActivity 7.52; cellular pActivity 7.71) -> US10053465, 8
AXL (biochemical pActivity 5.76; cellular pActivity 5.76) -> PD172832
AXL (biochemical pActivity 5.79; cellular pActivity 5.79) -> PROTAC Axl Degrader 2
AXL (biochemical pActivity 6.04; cellular pActivity 6.04) -> PD172835
AXL (biochemical pActivity 6.52); MERTK (biochemical pActivity 6.52); TYRO3 (biochemical pActivity 6.11) -> US10053465, 5
AXL (biochemical pActivity 6.72); MERTK (biochemical pActivity 6.24); TYRO3 (biochemical pActivity 8.68; cellular pActivity 7.05) -> UNC9426
AXL (biochemical pActivity 6.95) -> PD052365
AXL (biochemical pActivity 7.24) -> SGI-7079
AXL (biochemical pActivity 7.85); JAK2 (biochemical pActivity 6.26); PDGFRA (biochemical pActivity 6.37) -> R428
AXL (cellular pActivity 5.2) -> PD172840
AXL (cellular pActivity 5.27) -> PD172834
AXL (cellular pActivity 5.38) -> PD172836
AXL (cellular pActivity 5.64) -> PD172839
AXL (cellular pActivity 6.97); CRBN (cellular pActivity 6.97) -> PD216116
AXL (cellular pActivity 7.4); CRBN (cellular pActivity 7.4) -> PD216115
AXL (inhibitor; biochemical pActivity 7.57; cellular pActivity 6.58); AURKB (inhibitor; biochemical pActivity 7.91); AURKA (inhibitor; biochemical pActivity 8.52) -> Dubermatinib
AXL (inhibitor; biochemical pActivity 8.0); MERTK (inhibitor; biochemical pActivity 8.0); MET (inhibitor; biochemical pActivity 8.0) -> zanzalintinib
AXL (inhibitor; biochemical pActivity 8.28; cellular pActivity 8.17) -> AXL-IN-68
AXL (inhibitor; biochemical pActivity 8.91); MERTK (inhibitor; biochemical pActivity 8.01) -> tamnorzatinib
AXL (inhibitor; biochemical pActivity 9.62); KDR (inhibitor; biochemical pActivity 9.42) -> canlitinib
AZU (cross-linking agent; covalent) -> Bis(N-maleimidomethyl)ether
B1153E06.2/OSJ_22347 (biochemical pActivity 4.35); GLA (biochemical pActivity 4.41) -> PD184110
B1153E06.2/OSJ_22347 (biochemical pActivity 5.0); GLA (biochemical pActivity 4.82) -> PD184112
B2M (inhibitor; covalent) -> PD194988
B3GAT3 (biochemical pActivity 5.29) -> TMLB-C16
B3GNT2 (biochemical pActivity 8.05) -> B3GNT2-IN-1
BACE1 (biochemical pActivity 4.0) -> PD005384
